Prostaglandin Synthesis and Regulation
Mus musculus, miEAA, miRPathDB WikiPathways mature

microRNAs (1):
- mmu-miR-343
